Phorbol 12,13-dibutyrate
Homo sapiens, DSigDB

Evidence: PubChem bioassay activity

Targets (1):
- ATAD5 (ATPase family AAA domain containing 5): Potency 0.0996 uM
